# Edema

Organism: Homo sapiens
Source: Rat Genome Database disease ontology annotations
Evidence codes: EXP inferred from experiment; IAGP association of genotype and phenotype; IDA direct assay; ISO sequence orthology

Abnormal fluid accumulation in TISSUES or body cavities. Most cases of edema are present under the SKIN in SUBCUTANEOUS TISSUE.

Genes annotated directly (58):
- ADAMTS3 (ADAM metallopeptidase with thrombospondin type 1 motif 3): IAGP from ClinVar PMID:30450763
- AHR (aryl hydrocarbon receptor): EXP from CTD PMID:36093370
- AMN (amnion associated transmembrane protein): EXP from CTD PMID:17698245
- APOA1 (apolipoprotein A1): EXP from CTD PMID:20972769
- ASIP (agouti signaling protein): ISO from CTD PMID:32937126
- BDKRB1 (bradykinin receptor B1): severity, ISO PMID:12411434
- CALCA (calcitonin related polypeptide alpha): EXP from CTD PMID:7508328
- CASP3 (caspase 3): EXP from CTD PMID:19874808
- CASP8 (caspase 8): EXP from CTD PMID:19874808
- CASP9 (caspase 9): EXP from CTD PMID:19874808
- CAT (catalase): EXP from CTD PMID:19874808
- CHAT (choline O-acetyltransferase): IAGP from ClinVar PMID:25741868
- COL2A1 (collagen type II alpha 1 chain): EXP from CTD PMID:25194622
- CXCL8 (C-X-C motif chemokine ligand 8): EXP from CTD PMID:19874808
- DOCK8 (dedicator of cytokinesis 8): IAGP from ClinVar PMID:25741868
- ELANE (elastase, neutrophil expressed): treatment, ISO PMID:20860667
- FOXP3 (forkhead box P3): IAGP from ClinVar PMID:28492532
- GATM (glycine amidinotransferase): IAGP from ClinVar PMID:25741868
- GDF3 (growth differentiation factor 3): EXP from CTD PMID:22613031
- GSR (glutathione-disulfide reductase): EXP from CTD PMID:19874808
- IL11 (interleukin 11): EXP from CTD PMID:17980069
- IL18 (interleukin 18): ISO PMID:19497959
- IL1B (interleukin 1 beta): treatment, IDA PMID:2611121
- IL33R (interleukin 33 receptor): EXP from CTD PMID:40097042
- IL4 (interleukin 4): treatment, IDA PMID:23972727
- IL6 (interleukin 6): EXP from CTD PMID:19874808; IDA PMID:19118698
- INS (insulin): EXP from CTD PMID:15628829
- JAK3 (Janus kinase 3): treatment, ISO PMID:25762693
- KMT2A (lysine methyltransferase 2A): IAGP from ClinVar PMID:25741868
- KNG1 (kininogen 1): EXP from CTD PMID:9719496 | treatment, ISO PMID:20860667
- LPCAT2 (lysophosphatidylcholine acyltransferase 2): treatment, ISO PMID:23817078
- MAP2K6 (mitogen-activated protein kinase kinase 6): EXP from CTD PMID:21544193
- METTL14 (methyltransferase 14, N6-adenosine-methyltransferase non-catalytic subunit): EXP from CTD PMID:34648132
- NEK9 (NIMA related kinase 9): IAGP from ClinVar PMID:25741868
- NOS2 (nitric oxide synthase 2): ISO PMID:22019508
- NPHS1 (NPHS1 adhesion molecule, nephrin): IAGP from ClinVar PMID:10577936
- NR3C1 (nuclear receptor subfamily 3 group C member 1): ISO PMID:19396522
- OXT (oxytocin/neurophysin I prepropeptide): EXP from CTD PMID:5067144
- PKD1 (polycystin 1, transient receptor potential channel interacting): IAGP from ClinVar PMID:25741868
- POMC (proopiomelanocortin): EXP from CTD PMID:1459535
- PRELP (proline and arginine rich end leucine rich repeat protein): IAGP from ClinVar PMID:25741868
- PTGER3 (prostaglandin E receptor 3): treatment, ISO PMID:8138964
- PTGS2 (prostaglandin-endoperoxide synthase 2): EXP from CTD PMID:11820457
- PTHLH (parathyroid hormone like hormone): EXP from CTD PMID:25035110
- PTPN11 (protein tyrosine phosphatase non-receptor type 11): IAGP from ClinVar PMID:11992261
- RYR1 (ryanodine receptor 1): IAGP from ClinVar PMID:20839240; IAGP from ClinVar PMID:25741868
- SEC23B (SEC23 homolog B, COPII component): IAGP from ClinVar PMID:19561605
- SERPING1 (serpin family G member 1): IAGP from ClinVar PMID:25741868
- SLC29A3 (solute carrier family 29 member 3): IAGP from ClinVar PMID:18940313
- SLC9A1 (solute carrier family 9 member A1): EXP from CTD PMID:20553904
- SLC9A2 (solute carrier family 9 member A2): EXP from CTD PMID:20553904
- SLC9A3 (solute carrier family 9 member A3): EXP from CTD PMID:20553904
- SOS1 (SOS Ras/Rac guanine nucleotide exchange factor 1): IAGP from ClinVar PMID:25741868
- SPX (spexin hormone): EXP from CTD PMID:40320895
- STAT6 (signal transducer and activator of transcription 6): EXP from CTD PMID:15306842
- TAC1 (tachykinin precursor 1): EXP from CTD PMID:7508328
- TNF (tumor necrosis factor): EXP from CTD PMID:19874808
- VIP (vasoactive intestinal peptide): EXP from CTD PMID:7508328

Genes annotated directly: IAGP from ClinVar (9):
COL1A1, DNAH11, GAB1, MYRF, NFASC, SLC34A3, SLC6A9, WDR35, WDR45

Further genes annotated to more specific terms (113):
AARS2, ABCC8, ACTA1, ALB, AQP1, AQP3, AQP4, ARID1A, ARID1B, ARSL, ASCC1, AVPR1A, C5, CACNA1B, CALCRL, CBL, CCBE1, CDAN1, CDC42, CDH8, CFTR, CHRNA1, CLN5, CP, CRH,
CTSA, CXCL2, DHCR24, DMD, DNAH14, EHBP1L1, EPHB4, F2, F2R, FEN1, FLT4, FLVCR1, FOXC2, FZD6, GALNT14, GALT, GBA1, GFAP, GLDN, GUSB, GYS2, HBA2, HBB, HMOX1, ICAM1,
IFT122, IGF1, KCNN4, KIF19, KIF1A, LARS2, LBR, LZTR1, MAP3K7, MDFIC, MGAT2, MMP9, MOCS2, MOCS3, MYBPHL, MYL9, MYLK, MYO18A, MYOM1, NAXD, NAXE, NEB, NEU1, NKX2-5, NOTCH2,
NSD1, NTN1, OTC, PAFAH1B1, PIEZO1, PLAT, PLAU, PRKAR1A, PRPF19, RAPSN, RIT1, ROCK2, RYR3, S100B, SCN3B, SERPINA11, SERPINE2, SERPINF1, SFTPA1, SHOC2, SLC12A1, SLC17A5, SLC26A3, SMARCB1, SOD2,
SUFU, SVOPL, THSD1, TJP1, TK2, TLR3, TRIO, UBIAD1, UBN1, VEGFA, VPS13D, WDR44, ZNHIT3

Identifier: DOID:9000197
Synonyms: Anasarca; Dropsy; Hydrops
Parent terms: is a Signs and Symptoms
Child terms with annotated genes: brain edema (45); Cardiac Edema (3); Hydrops Fetalis (77)
